Organism: Danio rerio
Source: Alliance of Genome Resources disease annotations
Evidence codes: IEA electronic annotation

Associated genes (1):
- mid2 (midline 2): implicated via orthology, IEA based on MID2 (Hsa)

Disease: non-syndromic X-linked intellectual disability 101
A non-syndromic X-linked intellectual disability characterized by global developmental delay that has material basis in hemizygous mutation in the MID2 gene on chromosome Xq22.3.
Identifier: DOID:0112048
Synonyms: INTELLECTUAL DISABILITY, X-LINKED 101; MID2-RELATED CONDITION; MRX101; XLID101; X-linked intellectual developmental disorder 101; X-linked mental retardation 101
Parent terms: is a non-syndromic X-linked intellectual disability; is a X-linked recessive disease
